# PD179483

Organism: Homo sapiens
Source: Probes & Drugs

Targets (4):
- OPRD1 (opioid receptor delta 1): cellular pActivity 5.07
- OPRK1 (opioid receptor kappa 1): cellular pActivity 5.47
- OPRL1 (opioid related nociceptin receptor 1): cellular pActivity 7.32
- OPRM1 (opioid receptor mu 1): cellular pActivity 5.76
